Organism: Homo sapiens
Source: GeneSigDB
Tissue: Breast
Study organism: Human
Platform: Custom cDNA Array
Source paper: PMID 18508997, Figure21

Genes (41):
MOB1A, MAP7D3, SNAPC3, SLC27A1, SLC60A1, NEURL1B, OIT3, SBNO1, EXOC1, VPS39, CAB39, CLPTM1, MNT, FAM184B, ABCA5, SLC11A2, BPHL, GALNT13, BMI1, OSBPL8, C1QTNF7, ZNF558, MAPK8, REX1BD, INTS12,
TMEM231, RUNX3, GSPT1, PIAS1, OCIAD1, COQ8B, CERT1, PILRB, SLCO3A1, PIP5K1B, DYNLT2, SYAP1, LAPTM5, C1QC, DYRK2, FRS2

Signature: Breast_Cappelletti08_53genes
Figure 2. genes correlated with response to toremifene (percentage of tumor reduction)
